# Cerulenin

Organism: Homo sapiens
Source: Harmonizome dataset CTD Gene-Chemical Interactions
Set type: chemical
Association: gene-chemical associations by manual literature curation
Measurement: association by literature curation

An epoxydodecadienamide isolated from several species, including Acremonium, Acrocylindrum and Helicoceras. It inhibits the biosynthesis of several lipids by interfering with enzyme function. (Chemical Entities of Biological Interest Ontology, CHEBI_171741)

Genes (7):
- SHBG (sex hormone binding globulin)
- ERN1 (endoplasmic reticulum to nucleus signaling 1)
- FASN (fatty acid synthase)
- CASP9 (caspase 9)
- EIF2A (eukaryotic translation initiation factor 2A)
- CASP3 (caspase 3)
- LEP (leptin)

Link: http://ctdbase.org/detail.go?type=chem&acc=D002569
